Peptidyl arginine deiminase type IV (PADI4)
Therapeutic Target Database, literature-reported target

Gene: PADI4
Synonyms: Protein-arginine deiminase type-4; Protein-arginine deiminase type IV; Peptidylarginine deiminase IV; PDI5; PADI5; PAD4; HL-60 PAD
Class: Carbon-nitrogen hydrolase
EC number: EC 3.5.3.15
Function: Citrullinates histone H1 at 'Arg-54' (to form H1R54ci), histone H3 at 'Arg-2', 'Arg-8', 'Arg-17' and/or 'Arg-26' (to form H3R2ci, H3R8ci, H3R17ci, H3R26ci, respectively) and histone H4 at 'Arg-3' (to form H4R3ci). Acts as a key regulator of stem cell maintenance by mediating citrullination of histone H1: citrullination of 'Arg-54' of histone H1 (H1R54ci) results in H1 displacement from chromatin and global chromatin decondensation, thereby promoting pluripotency and stem cell maintenance. Promotes profound chromatin decondensation during the innate immune response to infection in neutrophils by mediating formation of H1R54ci. Citrullination of histone H3 prevents their methylation by CARM1 and HRMT1L2/PRMT1 and represses transcription. Citrullinates EP300/P300 at 'Arg-2142', which favors its interaction with NCOA2/GRIP1. Catalyzes the citrullination/deimination of arginine residues of proteins such as histones, thereby playing a key role in histone code and regulation of stem cell maintenance.

Drugs by highest clinical status
Investigative: PMID24440480C3 (inhibitor); streptonigrin (inhibitor); PMID25742366C14b (inhibitor); Cl-amidine (inhibitor)
